GO term: atrioventricular bundle cell differentiation
Species: Sus scrofa
Database: Gene Ontology annotations
Description: The process in which a relatively unspecialized cell acquires the specialized structural and/or functional features of a cell of the atrioventricular bundle. These cells are specialized cardiomyocytes that transmit signals from the AV node to the cardiac Purkinje fibers.
Identifier: GO:0003167
Synonyms: AV bundle cell differentiation
Parent terms: is a His-Purkinje system cell differentiation; part of bundle of His development
Aspect: biological process
Evidence codes: IEA electronic annotation

Genes annotated directly (2):
- IRX3 (iroquois homeobox 3): involved in, IEA
- TBX5 (T-box transcription factor 5): involved in, IEA
